abnormal uterine spiral artery remodeling
Mus musculus (genes given as human orthologs), Harmonizome dataset MPO Gene-Phenotype Associations

any anomaly of the physiological conversion of the uterine spiral arteries into highly dilated vessels by the action of invading trophoblast; in pregnancy, trophoblast invasion and uterine spiral artery remodeling are important for lowering maternal vascular resistance and increasing uteroplacental blood flow; this process involves loss of smooth muscle and elastic lamina from the vessel wall, and significant dilation at the mouth of the vessel; impaired spiral artery remodeling has been implicated in preeclampsia, fetal growth restriction, and preterm labor (Mammalian Phenotype Ontology, MP_0012727)

Link: http://www.informatics.jax.org/searches/Phat.cgi?id=MP:0012727
Set type: phenotype
Association: gene-phenotype associations from phenotyping studies of knockout mice
Measurement: association by various assays depending on phenotype

Genes (3):
ADM, TYROBP, CALCRL
